E-box binding
Gallus gallus, Gene Ontology annotations

Binding to an E-box, a DNA motif with the consensus sequence CANNTG that is found in the promoters of a wide array of genes expressed in neurons, muscle and other tissues.

Identifier: GO:0070888
Synonyms: E-box promoter binding
Parent terms: is a RNA polymerase II cis-regulatory region sequence-specific DNA binding
Aspect: molecular function
Evidence codes: IBA biological aspect of ancestor; IDA direct assay; IEA electronic annotation; ISS sequence or structural similarity

Genes annotated directly (8):
- A0A8V0XXN0: contributes to, IEA
- GATA3 (GATA binding protein 3): enables, ISS; IEA
- MYF5 (myogenic factor 5): contributes to, IDA PMID:8035824
- MYF6 (myogenic factor 6): contributes to, IDA PMID:8035824
- MYOD1 (myogenic differentiation 1): enables, IDA PMID:8035824; IEA; ISS
- MYOG (myogenin): enables, IDA PMID:8035824; IEA; ISS
- TCF3 (transcription factor 3): contributes to, IEA
- ZEB1 (zinc finger E-box binding homeobox 1): enables, IEA; ISS

Genes annotated directly: enables, IBA (10):
A0A8V0ZEX7, ATOH1, ATOH7, BHLHA15, BHLHE22, NEUROD4, NEUROD6, NEUROG2, OLIG2, OLIG3

Genes annotated directly: enables, IEA (18):
MAX, MITF, SREBF2, ASCL1, A0A8V0YCN1, HDAC1, HIF1A, HES1, PTF1A, NR1D1, MYBBP1A, MYC, BHLHE41, TWIST1, ASCL2, BHLHE40, HAND2, USF1

Genes annotated directly: enables, IBA; IEA (5):
ATOH8, CLOCK, NEUROD1, NEUROD2, TFAP4

Genes annotated directly: enables, ISS (5):
TCF15, TCF4, TCF12, ARNTL2, TCF21
